Organism: Homo sapiens
Source: Enrichr library PheWeb 2019
Set type: genes mapped to variants associated with a trait
Resource: http://pheweb.sph.umich.edu/

Genes (17):
NRP2, UNC13C, CXCL13, SORCS2, SGO1, KCND2, NRN1, LRRIQ1, AC091801.1, USP24, FURIN, LETMD1, TMEM245, HIGD1C, FRRS1L, SLC4A3, NHSL1

Gene list: Vesicoureteral reflux
